heparin proteoglycan catabolic process
Bos taurus, Gene Ontology annotations

The chemical reactions and pathways resulting in the breakdown of heparin proteoglycans, which consist of a core protein linked to a heparin glycosaminoglycan. The heparin chain is composed of the repeating disaccharide unit beta-(1,4)-N-acetyl-D-glucosamine-alpha-(1,4)-hexuronic acid, the former being either sulfated or deacetylated on its amino group as well as sulfated on one of its hydroxyl groups and the latter being a mixture of sulfated and nonsulfated D-glucuronic and L-iduronic acids. Heparin is similar to heparan sulfate but it contains more N-sulfate and O-sulfate groups.

Identifier: GO:0030211
Synonyms: heparin breakdown; heparin catabolism; heparin degradation
Parent terms: is a proteoglycan catabolic process; is a heparin proteoglycan metabolic process
Aspect: biological process
Evidence codes: IEA electronic annotation

Genes annotated directly (1):
- IDUA (alpha-L-iduronidase): involved in, IEA
